Organism: Homo sapiens
Source: Probes & Drugs

Targets (5):
- ALOX15 (arachidonate 15-lipoxygenase): biochemical pActivity 4.5
- HSD17B10 (hydroxysteroid 17-beta dehydrogenase 10): biochemical pActivity 4.5
- MAPT (microtubule associated protein tau): biochemical pActivity 6.25
- PTPN11 (protein tyrosine phosphatase non-receptor type 11): biochemical pActivity 6.15
- RORC (RAR related orphan receptor C): biochemical pActivity 4.8

Compound: PD232283
